Organism: Homo sapiens
Source: miEAA, GO Annotations indirect mature

microRNAs (49):
- hsa-miR-661
- hsa-miR-6864-3p
- hsa-miR-519d-3p
- hsa-miR-4271
- hsa-miR-451b
- hsa-miR-4696
- hsa-miR-149-5p
- hsa-miR-20a-5p
- hsa-miR-4684-5p
- hsa-miR-193b-3p
- hsa-miR-4432
- hsa-miR-3926
- hsa-miR-20b-5p
- hsa-miR-106b-5p
- hsa-miR-6895-3p
- hsa-miR-3190-5p
- hsa-miR-6512-3p
- hsa-miR-548s
- hsa-miR-7703
- hsa-miR-4486
- hsa-miR-30a-5p
- hsa-miR-6849-3p
- hsa-miR-6729-5p
- hsa-miR-6818-3p
- hsa-miR-3672
- hsa-miR-548c-3p
- hsa-miR-766-3p
- hsa-miR-4793-3p
- hsa-miR-10a-5p
- hsa-miR-4267
- hsa-miR-939-3p
- hsa-miR-335-5p
- hsa-miR-339-5p
- hsa-miR-34a-3p
- hsa-miR-4252
- hsa-miR-4649-5p
- hsa-miR-6732-3p
- hsa-miR-17-5p
- hsa-miR-93-5p
- hsa-miR-4421
- hsa-miR-10b-5p
- hsa-miR-4786-5p
- hsa-miR-6720-5p
- hsa-miR-5583-3p
- hsa-miR-3613-3p
- hsa-miR-5699-3p
- hsa-miR-508-5p
- hsa-miR-769-5p
- hsa-miR-593-3p

microRNA set: lipase inhibitor activity (GO:0055102)
